# AP4B1-AS1

Organism: Homo sapiens
Source: Enrichr library lncHUB lncRNA Co-Expression
Set type: genes whose expression correlates most with the named gene across public RNA-seq samples
Resource: https://amp.pharm.mssm.edu/lnchub/

Genes (100):
- ABHD18 (abhydrolase domain containing 18)
- ADAT2 (adenosine deaminase tRNA specific 2)
- ADGRE2 (adhesion G protein-coupled receptor E2)
- AGO4 (argonaute RISC component 4)
- AKNA (AT-hook transcription factor)
- AP4B1 (adaptor related protein complex 4 subunit beta 1)
- APAF1 (apoptotic peptidase activating factor 1)
- ARRDC5 (arrestin domain containing 5)
- ATAD5 (ATPase family AAA domain containing 5)
- ATG16L2 (autophagy related 16 like 2)
- ATP6V0A2 (ATPase H+ transporting V0 subunit a2)
- BIN2 (bridging integrator 2)
- C11orf21 (chromosome 11 open reading frame 21)
- CARD8 (caspase recruitment domain family member 8)
- CASP2 (caspase 2)
- CCDC18 (coiled-coil domain containing 18)
- CEP152 (centrosomal protein 152)
- CNTRL (centriolin)
- CPAP (centrosome assembly and centriole elongation protein)
- CRLF3 (cytokine receptor like factor 3)
- CYB5R5 (cytochrome b5 reductase 5 (putative))
- DCLRE1B (DNA cross-link repair 1B)
- DENND4B (DENN domain containing 4B)
- DFFB (DNA fragmentation factor subunit beta)
- DNAH1 (dynein axonemal heavy chain 1)
- DNHD1 (dynein heavy chain domain 1)
- DOCK2 (dedicator of cytokinesis 2)
- EBLN2 (endogenous Bornavirus like nucleoprotein 2)
- FANCA (FA complementation group A)
- FNBP4 (formin binding protein 4)
- FUT4 (fucosyltransferase 4)
- GAB3 (GRB2 associated binding protein 3)
- GMIP (GEM interacting protein)
- GRK2 (G protein-coupled receptor kinase 2)
- HELB (DNA helicase B)
- HIPK1 (homeodomain interacting protein kinase 1)
- HNRNPH1 (heterogeneous nuclear ribonucleoprotein H1)
- HSH2D (hematopoietic SH2 domain containing)
- IKZF1 (IKAROS family zinc finger 1)
- INPP5D (inositol polyphosphate-5-phosphatase D)
- INTS6L (integrator complex subunit 6 like)
- ITGA4 (integrin subunit alpha 4)
- KMT2D (lysine methyltransferase 2D)
- KNTC1 (kinetochore associated 1)
- LENG8 (leukocyte receptor cluster member 8)
- LRRC37A (leucine rich repeat containing 37A)
- MACROH2A1 (macroH2A.1 histone)
- MIS18BP1 (MIS18 binding protein 1)
- MPHOSPH9 (M-phase phosphoprotein 9)
- MSH5 (mutS homolog 5)
- MTF2 (metal response element binding transcription factor 2)
- MYB (MYB proto-oncogene, transcription factor)
- NBEAL2 (neurobeachin like 2)
- NCKAP1L (NCK associated protein 1 like)
- NFE2 (nuclear factor, erythroid 2)
- NKTR (natural killer cell triggering receptor)
- NPIPB5 (nuclear pore complex interacting protein family member B5)
- NPIPB8 (nuclear pore complex interacting protein family member B8)
- NPIPB9 (nuclear pore complex interacting protein family member B9)
- NUTM2G (NUT family member 2G)
- OGT (O-linked N-acetylglucosamine (GlcNAc) transferase)
- PARVG (parvin gamma)
- PIWIL4 (piwi like RNA-mediated gene silencing 4)
- PLCB2 (phospholipase C beta 2)
- POLE (DNA polymerase epsilon, catalytic subunit)
- POLG2 (DNA polymerase gamma 2, accessory subunit)
- PRPF38B (pre-mRNA processing factor 38B)
- RASGRP2 (RAS guanyl releasing protein 2)
- RBM25 (RNA binding motif protein 25)
- RBM33 (RNA binding motif protein 33)
- RGS18 (regulator of G protein signaling 18)
- RSKR (ribosomal protein S6 kinase related)
- S100PBP (S100P binding protein)
- SEC31B (SEC31 homolog B, COPII component)
- SFPQ (splicing factor proline and glutamine rich)
- SLC7A6 (solute carrier family 7 member 6)
- SPDYE2B (speedy/RINGO cell cycle regulator family member E2B)
- SPDYE6 (speedy/RINGO cell cycle regulator family member E6)
- SPN (sialophorin)
- SRSF10 (serine and arginine rich splicing factor 10)
- SRSF11 (serine and arginine rich splicing factor 11)
- TARBP1 (tRNA guanosine 2 -O-methyltransferase TARBP1)
- TCEANC2 (transcription elongation factor A N-terminal and central domain containing 2)
- TCERG1 (transcription elongation regulator 1)
- TEC (tec protein tyrosine kinase)
- TEX52 (testis expressed 52)
- TMEM71 (transmembrane protein 71)
- TRMT13 (tRNA methyltransferase 13)
- TSSK3 (testis specific serine kinase 3)
- TSSK4 (testis specific serine kinase 4)
- TTC24 (tetratricopeptide repeat domain 24)
- TTF2 (transcription termination factor 2)
- USP15 (ubiquitin specific peptidase 15)
- ZGRF1 (zinc finger GRF-type containing 1)
- ZMYM6 (zinc finger MYM-type containing 6)
- ZNF169 (zinc finger protein 169)
- ZNF207 (zinc finger protein 207)
- ZNF326 (zinc finger protein 326)
- ZNF700 (zinc finger protein 700)
- ZNF852 (zinc finger protein 852)
